Organism: Rattus norvegicus
Source: Gene Ontology annotations
Aspect: biological process
Evidence codes: IDA direct assay; IEA electronic annotation

Genes annotated directly (2):
- Cad (carbamoyl-phosphate synthetase 2, aspartate transcarbamylase, and dihydroorotase): involved in, IDA PMID:10659854
- Nme2 (NME/NM23 nucleoside diphosphate kinase 2): involved in, IDA PMID:1316151; IEA

Genes annotated directly: involved in, IEA (7):
Nme1 Nme4 Nme3 Nme5 ENSRNOG00000062879 Nme6 Nme7

GO term: UTP biosynthetic process
The chemical reactions and pathways resulting in the formation of UTP, uridine (5'-)triphosphate.
Identifier: GO:0006228
Synonyms: UTP anabolism; UTP biosynthesis; UTP formation; UTP synthesis
Parent terms: is a nucleoside triphosphate biosynthetic process; is a pyrimidine ribonucleoside triphosphate biosynthetic process; is a pyrimidine ribonucleotide biosynthetic process; is a UTP metabolic process
